Organism: Homo sapiens
Source: miEAA, miRTarBase mature

microRNAs (4):
hsa-miR-488-3p, hsa-miR-5681a, hsa-miR-6730-5p, hsa-miR-8485

microRNA set: FAM169B
